# medullary reticular formation

Organism: Mus musculus
Source: Alliance of Genome Resources curated wild-type expression
Aspect: anatomical structure

Genes expressed here (4):
- Hspb8 (heat shock protein family B (small) member 8): (TS28, RNA in situ) PMID:22213583
- Nwd1 (NACHT and WD repeat domain containing 1): (TS28, immunohistochemistry) PMID:30004576
- Trerf1 (transcriptional regulating factor 1): (TS28, RNA in situ) PMID:12556907
- Tspan5 (tetraspanin 5): (TS27, RNA in situ) PMID:11472858; (TS28, RNA in situ) PMID:11472858

Further genes annotated to more specific terms (4):
Adam11, Phox2a, Dbh, Cited1

Identifier: EMAPA:35556
Parent terms: part of brainstem reticular formation
Child terms with annotated genes: lateral medullary reticular formation (5)
